Set: CUX1
Species: Homo sapiens
Database: Enrichr library BioPlex 2017
Set type: proteins that physically interact with the named protein or belong to its complex
Resource: http://bioplex.hms.harvard.edu/

Genes (10):
- RAB30 (RAB30, member RAS oncogene family)
- SLC39A12 (solute carrier family 39 member 12)
- POTEB (POTE ankyrin domain family member B)
- EXT2 (exostosin glycosyltransferase 2)
- MAGEA10 (MAGE family member A10)
- STX6 (syntaxin 6)
- HLA-DQA1 (major histocompatibility complex, class II, DQ alpha 1)
- WDR83 (WD repeat domain 83)
- LAMP1 (lysosome associated membrane protein 1)
- SLC39A4 (solute carrier family 39 member 4)
